# TEMSIROLIMUS

Organism: Homo sapiens
Source: DGIdb

Targets (12):
- BRAF (B-Raf proto-oncogene, serine/threonine kinase): inhibitor; JAX-CKB, MyCancerGenomeClinicalTrial
- CTNNB1 (catenin beta 1): JAX-CKB
- FBXW7 (F-box and WD repeat domain containing 7): JAX-CKB
- FKBP1A (FKBP prolyl isomerase 1A): inhibitor; ChEMBL
- KRAS (KRas proto-oncogene, GTPase): ClearityFoundationBiomarkers
- MTOR (mechanistic target of rapamycin kinase): inhibitor; CancerCommons, ClearityFoundationClinicalTrial, GuideToPharmacology, MyCancerGenome, MyCancerGenomeClinicalTrial, OncoKB, TEND, TTD, TdgClinicalTrial
- NF2 (NF2, moesin-ezrin-radixin like (MERLIN) tumor suppressor): CIViC
- PIK3CA (phosphatidylinositol-4,5-bisphosphate 3-kinase catalytic subunit alpha): CIViC, ClearityFoundationBiomarkers, JAX-CKB
- PTEN (phosphatase and tensin homolog): CIViC, ClearityFoundationBiomarkers, JAX-CKB
- PTPRD (protein tyrosine phosphatase receptor type D): CIViC
- RPTOR (regulatory associated protein of MTOR complex 1): inhibitor; TALC
- VHL (von Hippel-Lindau tumor suppressor): CIViC
